Transcription factor: MBD4 (methyl-CpG binding domain 4, DNA glycosylase)
Species: Homo sapiens
Database: ChEA3 tissue library, skin
Content: genes co-expressed with the factor in samples of this tissue

Co-expressed genes (300):
FKBP1C, CAPZA1, LSM12, RP11-9D8.1, RPS16P9, EEF1A1P28, EEF1A1P33, EEF1A1P8, HSP90AA6P, GAPDHP72, CFAP300, BICC1, EEF1A1P14, GAPDHP38, PSME2P2, CTTN, AXL, RAP2B, RPL7P50, C6orf62, RPL3P9, RP11-439L8.2, CHP1, SNX5P1, RP11-134K1.2,
CSNK1A1, RPL7P27, DNAJC3, RP11-114H7.1, RP11-553P9.1, LYL1, RP11-49K24.6, ANXA2P3, EEF1A1P3, PSMA3, GAPDHP71, EEF1A1P22, RPL3P5, SRSF6, RPL7P6, RP11-69L16.5, PIP4K2A, IFITM2, ACTG1P11, ACTG1P2, PSMC6, EEF1A1P36, STRN3, RP11-288E14.2, SAR1A,
RPL21P129, AC018738.2, RP11-247I13.3, RP11-169K16.8, ANXA2P1, CALU, SEC22B, RPL3P3, RPL21P7, PPP2R5C, EEF1GP1, SPCS2P4, SLC25A5P1, PAK1IP1, ACTBP1, DPYSL2, RPL15P2, RPL23AP87, CIBAR1, TMEM263, EEF1A1P19, EEF1A1P25, RP11-745O10.4, LILRA2, MRPL13,
ERGIC2, NBPF17P, SRI, PPIAP11, RAP2C, EEF1A1P2, RPL3P8, RP11-778D9.4, CTC-487M23.8, EIF2S3, FTLP3, RAET1K, EEF1A1P38, ANXA2P2, PSMA4, RP4-725G10.3, GAPDHP73, RP11-196I18.3, RPL15P18, TCEAL7, RP11-64K7.1, RP11-229M1.2, FAM114A1, EEF1A1P29, RP11-100N21.1,
SRP14, EEF1GP5, MAPK1IP1L, ZDHHC8BP, RP11-267J23.1, NDUFV2P1, RP11-113A11.1, RP11-488L18.1, PLPBP, GAPDHP21, EEF1A1P42, RPS3P6, DMBT1L1, TMSB4XP4, PPP1CB, RPL3P1, RP11-389O22.4, CTD-2063L20.1, THRAP3, CHURC1-FNTB, CH17-12M21.1, TAF1B, RP1-228H13.1, CD44, PSMA5,
MMADHC, NPM1P8, COLGALT1, CHN1, SLC30A7, SNRPEP2, TSPYL1, RPL15P20, GAPDHP69, CTC-260F20.3, RP11-111F16.2, RPL7P37, TAX1BP1, SLC22A11, MORF4L1, PAFAH1B2, CDC123, VPS29, CAMK2D, PTEN, NPM1P34, RPL5P15, GAPDHP65, RP11-12M9.4, RWDD2B,
AK6, SVBP, MTCO3P21, SRPRB, MDH1, FTLP2, GAPDHP70, NPM1P38, RPS12P5, NPM1P48, IFT25, RPL21P103, ANXA2, RP11-396M11.1, CACUL1, COPB2, RPSAP53, RP11-85G20.2, RP11-278L15.6, RPL7P33, TAF9, METTL5, MRPS36P1, DCAF13, RPL5P8,
SCN11A, RP11-889L3.1, RPL7P47, PHKG1, RPL5P3, RAP1GDS1, KDELR3, GLRXP3, TWSG1, MARCKS, ECI2, RP11-234B24.6, RP11-500M8.7, NPM1P39, AC073551.1, SGCE, RPL7P51, EIF4EP2, CAGE1, GTF2A2, RPL5P17, TMIGD2, RP11-51L5.5, ANKMY2, C1GALT1C1,
IL40, RP11-57G10.1, RP11-113D6.10, RP11-762I7.5, TXLNA, XAGE5, GAPDHP1, GPX1P1, RPSAP54, NDUFA6, EEF1AKMT3, RP11-467I20.3, RBMS3, HSD17B7P2, CTD-2267D19.4, CMC1, ARID5B, CWC22, YIPF5, BEX3, NPM1P42, RP11-16F15.2, COMMD3-BMI1, DLD, RPL5P5,
CYP3A43, IAH1, RPS3AP49, SLC39A11, LSM6, LEO1, MYL12BP2, AC079834.1, SH2D6, AC007386.3, PSMA2, ZC3H11B, GAPDHP64, PXK, RP13-585F24.1, RNASEK-C17orf49, PSG10P, DEMA1, RP5-1057J7.1, CLEC4C, ARL3, ACTBP7, URGCP-MRPS24, SGCB, RP11-407P2.1,
TMEM35B, YWHAZP2, TXNDC9, MAP7D3, MIER1, SMARCE1, TAPBP, EEF1A1P34, ALG8, FKBP7, BCAT1, TMEM33, RPL21P127, EEF1A1P9, RP11-665C16.9, LUM, GAPDHP31, MOB1A, ARF4, RP11-771F20.1, EIF2S1, CTD-2270N23.1, RP11-253E3.1, RP11-362F19.2, RPL7P59,
RP11-393N4.2, RP11-118H4.1, RPL21P131, ZNF880, FKBP3, MARCKSL1P2, ATP5F1C, RP11-113C12.2, KARS1P3, BOLL, ANKRD40, RP11-73B8.1, ACTBP9, PDHB, CTC-543D15.1, SIGLEC11, ATP6V0D2, DHRS3, RTBDN, DNAJC22, RPL12P1, ACTG1P15, RP5-988G15.1, FTLP5, AC092155.1
